ZHX2 (zinc fingers and homeoboxes 2)
Homo sapiens, TransmiR v3, ChIP-seq

Level 1: binding at a predicted promoter (208):
hsa-mir-23a, hsa-mir-4665, hsa-mir-6860, hsa-mir-6764, hsa-mir-12128, hsa-mir-12122, hsa-mir-212, hsa-mir-4764, hsa-mir-3661, hsa-mir-6724-1, hsa-mir-4674, hsa-mir-3648-1, hsa-mir-6129, hsa-mir-3187, hsa-mir-4263, hsa-mir-1234, hsa-mir-6808, hsa-mir-1843, hsa-mir-1206, hsa-mir-4746, hsa-mir-6759, hsa-mir-564, hsa-mir-12114, hsa-mir-6131, hsa-mir-1207,
hsa-mir-6716, hsa-mir-3132, hsa-mir-92a-1, hsa-mir-5188, hsa-mir-7112, hsa-mir-3184, hsa-mir-769, hsa-mir-4672, hsa-mir-4480, hsa-mir-7847, hsa-mir-3186, hsa-mir-3675, hsa-mir-670, hsa-mir-12136, hsa-mir-6839, hsa-mir-8077, hsa-mir-19a, hsa-mir-5692c-2, hsa-mir-550a-2, hsa-mir-6529, hsa-mir-6883, hsa-mir-3659, hsa-mir-26b, hsa-mir-4757, hsa-mir-132,
hsa-mir-4684, hsa-mir-629, hsa-mir-24-2, hsa-mir-5690, hsa-mir-27a, hsa-mir-3714, hsa-mir-1231, hsa-mir-10396b, hsa-mir-10396a, hsa-mir-4709, hsa-mir-7976, hsa-mir-3928, hsa-mir-4435-1, hsa-mir-1302-7, hsa-mir-23b, hsa-mir-3605, hsa-mir-3188, hsa-mir-1302-2, hsa-mir-4466, hsa-mir-1244-1, hsa-mir-4999, hsa-mir-563, hsa-mir-6891, hsa-mir-6825, hsa-mir-1208,
hsa-mir-6081, hsa-mir-548h-5, hsa-mir-7107, hsa-mir-4638, hsa-mir-29c, hsa-mir-19b-1, hsa-mir-3913-1, hsa-mir-126, hsa-mir-6889, hsa-mir-4687, hsa-mir-1205, hsa-mir-6724-3, hsa-mir-18a, hsa-mir-4488, hsa-mir-4509-2, hsa-mir-1538, hsa-mir-4441, hsa-mir-6736, hsa-mir-4763, hsa-mir-339, hsa-mir-7844, hsa-mir-24-1, hsa-mir-137, hsa-mir-3065, hsa-mir-568,
hsa-mir-4440, hsa-mir-191, hsa-mir-5584, hsa-mir-4690, hsa-mir-2467, hsa-mir-3913-2, hsa-let-7a-3, hsa-mir-6796, hsa-mir-8057, hsa-mir-3619, hsa-mir-3648-2, hsa-mir-10522, hsa-mir-4683, hsa-mir-671, hsa-mir-619, hsa-mir-182, hsa-mir-6813, hsa-mir-197, hsa-mir-6080, hsa-let-7b, hsa-mir-6859-2, hsa-mir-486-1, hsa-mir-93, hsa-mir-651, hsa-mir-548f-3,
hsa-mir-6511b-2, hsa-mir-3193, hsa-mir-1302-3, hsa-mir-29b-2, hsa-mir-3202-1, hsa-mir-17, hsa-mir-3197, hsa-mir-181b-2, hsa-mir-11401, hsa-mir-12120, hsa-mir-10397, hsa-mir-190a, hsa-mir-27b, hsa-mir-4645, hsa-mir-20a, hsa-mir-1184-1, hsa-mir-4522, hsa-mir-6511a-3, hsa-mir-10401, hsa-mir-4509-1, hsa-mir-6833, hsa-mir-4648, hsa-mir-6073, hsa-mir-4322, hsa-mir-658,
hsa-mir-640, hsa-mir-3128, hsa-mir-106b, hsa-mir-6810, hsa-mir-4712, hsa-mir-378i, hsa-mir-3134, hsa-mir-8071-1, hsa-mir-612, hsa-mir-10525, hsa-mir-718, hsa-mir-4530, hsa-mir-8075, hsa-mir-129-2, hsa-mir-10523, hsa-mir-138-1, hsa-mir-661, hsa-mir-34a, hsa-mir-10a, hsa-mir-4796, hsa-mir-4669, hsa-mir-6835, hsa-mir-3921, hsa-mir-4503, hsa-mir-6724-4,
hsa-mir-425, hsa-mir-6505, hsa-mir-4515, hsa-mir-608, hsa-mir-3124, hsa-mir-9903, hsa-mir-12119, hsa-mir-4733, hsa-mir-4298, hsa-mir-146b, hsa-mir-2682, hsa-mir-1302-10, hsa-mir-181a-2, hsa-mir-765, hsa-mir-6515, hsa-mir-592, hsa-mir-1470, hsa-mir-1184-2, hsa-mir-6721, hsa-mir-7-3, hsa-mir-4710, hsa-mir-4256, hsa-mir-153-1, hsa-mir-219b, hsa-mir-603,
hsa-mir-4779, hsa-mir-12130, hsa-mir-10400, hsa-mir-4737, hsa-mir-25, hsa-mir-6730, hsa-mir-4509-3, hsa-mir-219a-1

Level 2: binding at a promoter supported by high-throughput data (370):
hsa-let-7a-1 hsa-let-7d hsa-let-7f-1 hsa-let-7g hsa-let-7i hsa-mir-101-1 hsa-mir-103a-1 hsa-mir-103a-2 hsa-mir-1180 hsa-mir-1181 hsa-mir-1183 hsa-mir-1204 hsa-mir-1225 hsa-mir-1226 hsa-mir-1236 hsa-mir-1238 hsa-mir-124-3 hsa-mir-1248 hsa-mir-1253 hsa-mir-1254-1 hsa-mir-1255b-2 hsa-mir-1256 hsa-mir-1268b hsa-mir-1273c hsa-mir-1273d
hsa-mir-1278 hsa-mir-1281 hsa-mir-1285-1 hsa-mir-1288 hsa-mir-1289-1 hsa-mir-1291 hsa-mir-1296 hsa-mir-1302-11 hsa-mir-1302-4 hsa-mir-1303 hsa-mir-1304 hsa-mir-1306 hsa-mir-130b hsa-mir-1322 hsa-mir-1343 hsa-mir-147b hsa-mir-148b hsa-mir-1539 hsa-mir-155 hsa-mir-15b hsa-mir-16-2 hsa-mir-1825 hsa-mir-186 hsa-mir-1908 hsa-mir-1909
hsa-mir-1914 hsa-mir-21 hsa-mir-2110 hsa-mir-219a-2 hsa-mir-22 hsa-mir-2278 hsa-mir-23c hsa-mir-26a-2 hsa-mir-28 hsa-mir-2909 hsa-mir-301a hsa-mir-301b hsa-mir-3064 hsa-mir-30b hsa-mir-30c-1 hsa-mir-30d hsa-mir-30e hsa-mir-3115 hsa-mir-3121 hsa-mir-3122 hsa-mir-3127 hsa-mir-3130-2 hsa-mir-3136 hsa-mir-3137 hsa-mir-3138
hsa-mir-3140 hsa-mir-3146 hsa-mir-3150a hsa-mir-3153 hsa-mir-3157 hsa-mir-3158-1 hsa-mir-3162 hsa-mir-3165 hsa-mir-3173 hsa-mir-3176 hsa-mir-3177 hsa-mir-3183 hsa-mir-3192 hsa-mir-3194 hsa-mir-3198-2 hsa-mir-32 hsa-mir-320a hsa-mir-320b-2 hsa-mir-335 hsa-mir-33a hsa-mir-340 hsa-mir-361 hsa-mir-3610 hsa-mir-3611 hsa-mir-3618
hsa-mir-3620 hsa-mir-3621 hsa-mir-3651 hsa-mir-3653 hsa-mir-3654 hsa-mir-3655 hsa-mir-3656 hsa-mir-3657 hsa-mir-3662 hsa-mir-3671 hsa-mir-3677 hsa-mir-3680-1 hsa-mir-3680-2 hsa-mir-3682 hsa-mir-3684 hsa-mir-3691 hsa-mir-378a hsa-mir-378d-2 hsa-mir-378j hsa-mir-3909 hsa-mir-3912 hsa-mir-3917 hsa-mir-3939 hsa-mir-3942 hsa-mir-423
hsa-mir-4257 hsa-mir-4292 hsa-mir-4295 hsa-mir-4315-2 hsa-mir-4326 hsa-mir-4422 hsa-mir-4434 hsa-mir-4438 hsa-mir-4444-1 hsa-mir-4448 hsa-mir-4453 hsa-mir-4467 hsa-mir-4470 hsa-mir-4485 hsa-mir-4496 hsa-mir-4498 hsa-mir-4511 hsa-mir-4512 hsa-mir-4519 hsa-mir-4523 hsa-mir-454 hsa-mir-4633 hsa-mir-4634 hsa-mir-4642 hsa-mir-4644
hsa-mir-4646 hsa-mir-4647 hsa-mir-4651 hsa-mir-4655 hsa-mir-4657 hsa-mir-4658 hsa-mir-4663 hsa-mir-4673 hsa-mir-4685 hsa-mir-4691 hsa-mir-4700 hsa-mir-4707 hsa-mir-4720 hsa-mir-4721 hsa-mir-4722 hsa-mir-4723 hsa-mir-4727 hsa-mir-4730 hsa-mir-4738 hsa-mir-4741 hsa-mir-4742 hsa-mir-4744 hsa-mir-4745 hsa-mir-4747 hsa-mir-4749
hsa-mir-4750 hsa-mir-4753 hsa-mir-4755 hsa-mir-4761 hsa-mir-4762 hsa-mir-4769 hsa-mir-4771-2 hsa-mir-4777 hsa-mir-4781 hsa-mir-4782 hsa-mir-4784 hsa-mir-4786 hsa-mir-4793 hsa-mir-4797 hsa-mir-484 hsa-mir-499a hsa-mir-5000 hsa-mir-5001 hsa-mir-5006 hsa-mir-5009 hsa-mir-5010 hsa-mir-5047 hsa-mir-5088 hsa-mir-5089 hsa-mir-5090
hsa-mir-5091 hsa-mir-5094 hsa-mir-5096 hsa-mir-5187 hsa-mir-5191 hsa-mir-5194 hsa-mir-544b hsa-mir-548a-3 hsa-mir-548ac hsa-mir-548ar hsa-mir-548at hsa-mir-548aw hsa-mir-548b hsa-mir-548bb hsa-mir-548d-1 hsa-mir-548e hsa-mir-548o-2 hsa-mir-551a hsa-mir-555 hsa-mir-558 hsa-mir-5581 hsa-mir-5585 hsa-mir-5587 hsa-mir-5588 hsa-mir-559
hsa-mir-562 hsa-mir-5692b hsa-mir-5695 hsa-mir-5697 hsa-mir-571 hsa-mir-574 hsa-mir-576 hsa-mir-578 hsa-mir-5787 hsa-mir-579 hsa-mir-580 hsa-mir-583 hsa-mir-586 hsa-mir-588 hsa-mir-589 hsa-mir-590 hsa-mir-591 hsa-mir-593 hsa-mir-597 hsa-mir-598 hsa-mir-601 hsa-mir-6070 hsa-mir-6075 hsa-mir-6079 hsa-mir-6125
hsa-mir-613 hsa-mir-6132 hsa-mir-6133 hsa-mir-614 hsa-mir-620 hsa-mir-621 hsa-mir-624 hsa-mir-626 hsa-mir-628 hsa-mir-630 hsa-mir-632 hsa-mir-636 hsa-mir-641 hsa-mir-644a hsa-mir-647 hsa-mir-6501 hsa-mir-6504 hsa-mir-6506 hsa-mir-6508 hsa-mir-6512 hsa-mir-6513 hsa-mir-6516 hsa-mir-659 hsa-mir-664b hsa-mir-6728
hsa-mir-6739 hsa-mir-6741 hsa-mir-6743 hsa-mir-6748 hsa-mir-6751 hsa-mir-6752 hsa-mir-6761 hsa-mir-6766 hsa-mir-6772 hsa-mir-6776 hsa-mir-6780a hsa-mir-6780b hsa-mir-6781 hsa-mir-6785 hsa-mir-6786 hsa-mir-6790 hsa-mir-6797 hsa-mir-6800 hsa-mir-6801 hsa-mir-6802 hsa-mir-6803 hsa-mir-6804 hsa-mir-6806 hsa-mir-6807 hsa-mir-6811
hsa-mir-6812 hsa-mir-6816 hsa-mir-6818 hsa-mir-6822 hsa-mir-6831 hsa-mir-6832 hsa-mir-6834 hsa-mir-6840 hsa-mir-6844 hsa-mir-6847 hsa-mir-6848 hsa-mir-6849 hsa-mir-6850 hsa-mir-6852 hsa-mir-6853 hsa-mir-6854 hsa-mir-6855 hsa-mir-6856 hsa-mir-6858 hsa-mir-6859-1 hsa-mir-6859-3 hsa-mir-6861 hsa-mir-6862-1 hsa-mir-6862-2 hsa-mir-6864
hsa-mir-6865 hsa-mir-6866 hsa-mir-6867 hsa-mir-6868 hsa-mir-6869 hsa-mir-6871 hsa-mir-6873 hsa-mir-6874 hsa-mir-6875 hsa-mir-6877 hsa-mir-6878 hsa-mir-6879 hsa-mir-6882 hsa-mir-6884 hsa-mir-6885 hsa-mir-6890 hsa-mir-6892 hsa-mir-6893 hsa-mir-6894 hsa-mir-6895 hsa-mir-7-1 hsa-mir-7106 hsa-mir-7108 hsa-mir-7109 hsa-mir-711
hsa-mir-7110 hsa-mir-7113 hsa-mir-7150 hsa-mir-7152 hsa-mir-7161 hsa-mir-744 hsa-mir-761 hsa-mir-762 hsa-mir-7705 hsa-mir-7851 hsa-mir-7854 hsa-mir-7856 hsa-mir-7974 hsa-mir-8072 hsa-mir-877 hsa-mir-92b hsa-mir-937 hsa-mir-939 hsa-mir-940 hsa-mir-943
